Organism: Homo sapiens
Source: Harmonizome dataset Pathway Commons Protein-Protein Interactions
Set type: interacting protein
Association: protein-protein associations from low-throughput or high-throughput protein-protein interaction data
Measurement: association by data aggregation

Genes (307):
MRPL13, PKP2, GNB1, MRPS10, COX4I1, THNSL1, EGFR, ATAD3B, TRMT10C, STOML2, COX15, SSR1, MRM1, ME2, ERBB2, MRPL4, PTCD1, MRPS14, MRPL37, MRPL27, PARS2, AARS2, SSBP1, ATP5MG, PMPCB,
GRB2, MGST1, CHCHD1, PUSL1, MRPL10, TERT, NDUFB8, GNB2, UQCRC2, PRDX4, NRF1, MRPL40, SDHA, MRPS16, SLC25A1, AGK, DNAJA3, SFXN1, TIMM23, CDC37, SLC25A11, SLC25A10, NIPSNAP1, NME4, DNAJB2,
RARS2, MRPS18A, MRPL39, KARS1, TEFM, MRPS21, MRPL24, MRPL55, MRPL16, NDUFC2, ATP5PD, MAVS, MRPL11, MRPL28, MRPL2, TMEM223, PRORP, NDUFAF3, UQCRFS1, CMC1, CLPX, TRUB2, NDUFS1, CANX, COX14,
COA3, HSPD1, MRRF, VARS2, YWHAQ, NDUFA9, ACOT9, DLD, ECSIT, PYCR2, NGRN, TNFAIP2, AASS, HSD17B10, ATP1A1, DNAJA2, RPUSD4, TFB1M, C1QBP, HSCB, PPP2R1A, HACD3, TMLHE, MTRES1, ACSL3,
HSP90AA1, SEC61A1, MMAB, FASTKD2, GLUD1, AP2M1, NDUFS3, UBASH3B, DNAJB6, ACAD9, COA1, UQCRC1, LONP1, TMEM70, NDUFS2, SLC25A13, MRPS22, YARS2, MRPL51, HK1, MTPAP, MRPL20, MRPL19, GNB4, MRPS31,
TOP1, MRPS5, ATP2A3, ALDH1B1, NSUN4, DDX28, ATAD3A, AFG3L2, MRPS26, MRPS23, MCCC2, MRM3, NOA1, NDUFV1, MRPS35, NDUFA13, OCIAD2, TMEM33, PGAM5, S100A16, MRPL44, RPS2, SLC25A6, METTL17, VDAC3,
MRPS15, COX6C, ALDH18A1, ETFA, TARS2, IMMT, SUPV3L1, RDH13, COX11, PNPT1, TMEM177, MRPL17, NDUFS8, MRPL50, SFXN4, UBC, ATP2A2, PRDX5, HSPA9, PTCD3, SURF1, MRPL12, FARS2, PPP2CA, SLC25A18,
FXN, PCCB, DHX30, SPTBN4, ATP5F1B, PPP2CB, MRPS18B, HNF4A, TIMMDC1, VAPB, HNRNPH2, MRPS6, MRPL15, MRPS24, PUS1, MALSU1, MRPL49, COQ8A, LRPPRC, TFRC, GTPBP10, SMIM20, LETM1, HSPA5, VAPA,
PNKD, DNAJB1, COX16, PKDREJ, COXFA4, IGF2BP2, ANXA2, HNRNPDL, GRSF1, MRPL32, S100A14, AIFM1, MRPS17, MRPS9, SLC25A5, SGPL1, RPUSD3, DNAJC10, MRPS11, KDELR2, RCC1L, VDAC1, ABCB7, MCU, CPT2,
DNAJA1, PDK3, MRPL14, HARS2, MRPL21, PMPCA, NDUFAF1, DNAJB8, MRPL18, MOV10, ATP5F1A, SHMT2, TUFM, SLC25A3, DAP3, MRPL54, MRPS25, GNB3, MRPL46, MRPL3, MRPS30, ATP5F1C, HSPA1B, MMUT, MRPL22,
MRPL47, ATP5PB, ECH1, SLC3A2, MRPS2, MRPL43, MRPL48, ECI1, MRPL9, PHB1, RBFA, HSP90AB1, SARS2, ALDH1L2, OXA1L, ISCA1, MTIF2, SUCLA2, MTG1, DBT, MRPL1, MRPS27, HADHA, COX5A, GLDC,
MCAT, TIMM50, MRPL41, GADD45GIP1, OMA1, DHCR7, TWNK, ACADVL, ERAL1, YME1L1, MRPS34, ERRFI1, FASTKD1, TFAM, SLC25A12, GRPEL1, POLDIP2, FLAD1, MRPS28, COX6A2, HDHD5, SLC39A7, ALDH2, THEM6, PHB2,
ERLIN2, SLIRP, SLC25A4, OAT, MRPL58, POLRMT, MRPS7

Set: TIMM21
translocase of inner mitochondrial membrane 21 homolog (yeast).  (NCBI Entrez Gene Database, 29090)
Link: http://www.ncbi.nlm.nih.gov/gene/29090
